Organism: Aspergillus nidulans FGSC A4
Source: Gene Ontology annotations
Aspect: biological process
Evidence codes: IBA biological aspect of ancestor

Genes annotated directly (3):
- ANIA_06207 (protein pkpC): involved in, IBA
- ANIA_09461 (protein kinase pkpB): involved in, IBA
- ANIA_10800 (alpha-ketoacid dehydrogenase kinase family protein): involved in, IBA

Further genes annotated to more specific terms (6):
- snf4 (AMP-activated serine/threonine-protein kinase regulatory subunit SNF4)
- pkaA
- fyv10
- ANIA_07501 (uncharacterized protein)
- acuM (gluconeogenesis transcription factor acuM)
- ANIA_11164 (putative Ran-binding protein (RanBP10))

GO term: regulation of glucose metabolic process
Any process that modulates the rate, frequency or extent of glucose metabolism. Glucose metabolic processes are the chemical reactions and pathways involving glucose, the aldohexose gluco-hexose.
Identifier: GO:0010906
Synonyms: regulation of glucose metabolism
Parent terms: is a regulation of carbohydrate metabolic process; is a regulation of small molecule metabolic process
Regulates: regulates glucose metabolic process
Child terms with annotated genes: regulation of gluconeogenesis (6); positive regulation of glucose metabolic process (2)
